# procollagen glucosyltransferase activity

Organism: Macaca mulatta
Source: Gene Ontology annotations
Aspect: molecular function
Evidence codes: IBA biological aspect of ancestor; IEA electronic annotation

Catalysis of the reaction: UDP-glucose + 5-(D-galactosyloxy)-L-lysine-procollagen = UDP + 1,2-D-glucosyl-5-D-(galactosyloxy)-L-lysine-procollagen.

Genes annotated directly (1):
- PLOD3 (procollagen-lysine,2-oxoglutarate 5-dioxygenase 3): enables, IEA; IBA

Identifier: GO:0033823
Parent terms: is a glucosyltransferase activity; is a catalytic activity, acting on a protein
